Organism: Homo sapiens
Source: Harmonizome dataset GO Biological Process Annotations 2023
Set type: biological process
Association: gene-biological process associations from curated gene annotations
Measurement: association by literature curation

Genes (27):
- ADRM1 (ADRM1 26S proteasome ubiquitin receptor)
- CDC73 (cell division cycle 73)
- CDK9 (cyclin dependent kinase 9)
- CTDP1 (CTD phosphatase 1)
- CTR9 (CTR9 component of Paf1/RNA polymerase II complex)
- EAF2 (ELL associated factor 2)
- ELL3 (elongation factor for RNA polymerase II 3)
- ELOF1 (elongation factor 1)
- ELP2 (elongator acetyltransferase complex subunit 2)
- ELP4 (elongator acetyltransferase complex subunit 4)
- ERCC3 (ERCC excision repair 3, TFIIH core complex helicase subunit)
- GTF2F1 (general transcription factor IIF subunit 1)
- GTF2F2 (general transcription factor IIF subunit 2)
- LEO1 (LEO1 component of Paf1/RNA polymerase II complex)
- PBRM1 (polybromo 1)
- PCID2 (PCI domain containing 2)
- PEX2 (peroxisomal biogenesis factor 2)
- POLR1E (RNA polymerase I subunit E)
- RTF1 (RTF1 homolog, Paf1/RNA polymerase II complex component)
- SETD2 (SET domain containing 2, histone lysine methyltransferase)
- SKIC8 (SKI8 subunit of superkiller complex)
- SRCAP (Snf2 related CREBBP activator protein)
- SUPT16H (SPT16 homolog, facilitates chromatin remodeling subunit)
- SUPT4H1 (SPT4 homolog, DSIF elongation factor subunit)
- SUPT5H (SPT5 homolog, DSIF elongation factor subunit)
- SUPT6H (SPT6 homolog, histone chaperone and transcription elongation factor)
- TCEA2 (transcription elongation factor A2)

Gene set: DNA-templated transcription elongation
The extension of an RNA molecule after transcription initiation and promoter clearance at a DNA-dependent RNA polymerase promoter by the addition of ribonucleotides catalyzed by an RNA polymerase. (Gene Ontology, GO_0006354)
Link: http://amigo.geneontology.org/amigo/term/GO_0006354
